Organism: Saccharomyces cerevisiae S288C
Source: Alliance of Genome Resources disease annotations
Evidence codes: IEA electronic annotation

Associated genes (1):
- TOK1 (Tok1p): implicated via orthology, IEA based on KCNK9 (Hsa)

Disease: Birk-Barel syndrome
A syndrome that is characterized by intellectual disability, hypotonia, hyperactivity and facies, has material basis in heterozygous mutation in the KCNK9 gene on chromosome 8q24.
Identifier: DOID:0050675
Synonyms: BIBARS; Birk-Barel intellectual disability dysmorphism syndrome; Birk-Barel mental retardation dysmorphism syndrome; KCNK9-RELATED CONDITION; mental retardation with hypotonia and facial dysmorphism
Parent terms: is a autosomal dominant disease; is a intellectual disability; is a syndrome; is a Muscle Hypotonia; is a Craniofacial Abnormalities
